# cellular response to interleukin-7

Organism: Mus musculus
Source: Gene Ontology annotations
Aspect: biological process
Evidence codes: IDA direct assay; IEA electronic annotation; IMP mutant phenotype

Any process that results in a change in state or activity of a cell (in terms of movement, secretion, enzyme production, gene expression, etc.) as a result of an interleukin-7 stimulus.

Genes annotated directly (17):
- Atic (5-aminoimidazole-4-carboxamide ribonucleotide formyltransferase/IMP cyclohydrolase): acts upstream of or within, IDA PMID:29581031
- Atp5f1b (ATP synthase F1 subunit beta): acts upstream of or within, IDA PMID:29581031
- Btk (Bruton agammaglobulinemia tyrosine kinase): acts upstream of or within, IMP PMID:7680896
- Crkl (Crk like proto-oncogene, adaptor protein): acts upstream of or within, IDA PMID:29581031
- Eno1 (enolase 1, alpha non-neuron): acts upstream of or within, IDA PMID:29581031
- Gipc1 (GIPC PDZ domain containing family, member 1): acts upstream of or within, IDA PMID:29581031
- Hdgf (heparin binding growth factor): acts upstream of or within, IDA PMID:29581031
- Hmgb1 (high mobility group box 1): acts upstream of or within, IDA PMID:29581031
- Hnrnph1 (heterogeneous nuclear ribonucleoprotein H1): acts upstream of or within, IDA PMID:29581031
- Hspd1 (heat shock protein 1 (chaperonin)): acts upstream of or within, IDA PMID:29581031
- Jak1 (Janus kinase 1): acts upstream of or within, IDA PMID:29581031 | involved in, IEA
- Lsp1 (lymphocyte specific 1): acts upstream of or within, IDA PMID:29581031
- P4hb (prolyl 4-hydroxylase, beta polypeptide): acts upstream of or within, IDA PMID:29581031
- Pdia3 (protein disulfide isomerase associated 3): acts upstream of or within, IDA PMID:29581031
- Rad23b (RAD23 homolog B, nucleotide excision repair protein): acts upstream of or within, IDA PMID:29581031
- Stip1 (stress-induced phosphoprotein 1): acts upstream of or within, IDA PMID:29581031
- Ybx1 (Y box protein 1): acts upstream of or within, IDA PMID:29581031

Further genes annotated to more specific terms (7):
Il2rg, Il7, Il7r, Jak3, Stat1, Stat5a, Tslp

Identifier: GO:0098761
Synonyms: cellular response to IL-7
Parent terms: is a cellular response to cytokine stimulus; is a response to interleukin-7
Child terms with annotated genes: interleukin-7-mediated signaling pathway (8)
